Therapeutic Target Database, literature-reported target

Drugs by highest clinical status
Investigative: [14C]TEA (blocker (channel blocker))

Function: Voltage-gated potassium channel that plays an important role in the rapid repolarization of fast-firing brain neurons. The channel opens in response to the voltage difference across the membrane, forming a potassium-selective channel through which potassium ions pass in accordance with their electrochemical gradient. The channel displays rapid activation and inactivation kinetics. It plays a role in the regulation of the frequency, shape and duration of action potentials in Purkinje cells. Required for normal survival of cerebellar neurons, probably via its role in regulating the duration and frequency of action potentials that in turn regulate the activity of voltage-gated Ca(2+) channels and cellular Ca(2+) homeostasis (By similarity). Required for normal motor function. Plays a role in the reorganization of the cortical actin cytoskeleton and the formation of actin veil structures in neuronal growth cones via its interaction with HAX1 and the Arp2/3 complex.
Class: Voltage-gated ion channel
Synonyms: Voltage-gated potassium channel subunit Kv3.3; Potassium voltage-gated channel subfamily C member 3; KSHIIID
Gene: KCNC3
Target: Voltage-gated potassium channel Kv3.3 (KCNC3)
